# metal-dependent deubiquitinase activity

Organism: Canis lupus familiaris
Source: Gene Ontology annotations
Aspect: molecular function
Evidence codes: IBA biological aspect of ancestor; IEA electronic annotation

An metal-dependent isopeptidase activity that cleaves ubiquitin from a target protein to which it is conjugated.

Genes annotated directly (1):
- MPND (MPN domain containing): enables, IBA

Genes annotated directly: enables, IBA; IEA (4):
- EIF3H (eukaryotic translation initiation factor 3 subunit H)
- EIF3F (eukaryotic translation initiation factor 3 subunit F)
- COPS5 (COP9 signalosome subunit 5)
- LOC610150 (lys-63-specific deubiquitinase BRCC36-like)

Genes annotated directly: enables, IEA (4):
PSMD14 FUNDC2 STAMBPL1 STAMBP

Identifier: GO:0140492
Synonyms: metal-dependent ubiquitin-like hydrolase activity; metal-dependent ubiquitinyl-like hydrolase activity
Parent terms: is a metallopeptidase activity; is a deubiquitinase activity
